Hypoactive Delirium
Homo sapiens, Harmonizome dataset DisGeNET Gene-Disease Associations

Link: https://www.disgenet.org/browser/0/1/0/C3203501
Set type: disease
Association: gene-disease associations curated from genetic association studies
Measurement: genetic association by data aggregation from genome-wide association and other genetic association studies

Genes (7):
- ACHE (acetylcholinesterase (Yt blood group))
- CALM1 (calmodulin 1)
- CALM2 (calmodulin 2)
- CAMKMT (calmodulin-lysine N-methyltransferase)
- KRIT1 (KRIT1 ankyrin repeat containing)
- IL10 (interleukin 10)
- CALM3 (calmodulin 3)
